# Muscle Eye Brain Disease

Organism: Homo sapiens
Source: Harmonizome dataset DisGeNET Gene-Disease Associations
Set type: disease
Association: gene-disease associations curated from genetic association studies
Measurement: genetic association by data aggregation from genome-wide association and other genetic association studies

Genes (18):
ANO5, B3GALNT2, B3GNT1, COL4A1, CRPPA, DAG1, FKRP, FKTN, GMPPB, LAMA2, LARGE1, POMGNT1, POMGNT2, POMK, POMT1, POMT2, RXYLT1, ZC4H2

Link: https://www.disgenet.org/browser/0/1/0/C0457133
